Higd1a
Mus musculus, miEAA, miRTarBase mature

microRNAs (3):
mmu-miR-692, mmu-miR-216b-5p, mmu-miR-181b-5p
